# prepulse inhibition (GO:0060134)

Organism: Homo sapiens
Source: miEAA, GO Annotations indirect mature

microRNAs (129):
hsa-miR-448, hsa-miR-548z, hsa-miR-10a-5p, hsa-miR-193b-3p, hsa-miR-205-5p, hsa-miR-5011-5p, hsa-miR-106a-5p, hsa-miR-32-5p, hsa-miR-1287-5p, hsa-miR-370-5p, hsa-miR-222-3p, hsa-miR-524-5p, hsa-miR-548as-3p, hsa-miR-23b-3p, hsa-miR-425-5p, hsa-miR-155-5p, hsa-miR-638, hsa-miR-17-5p, hsa-miR-92b-3p, hsa-miR-718, hsa-miR-217-5p, hsa-miR-26a-1-3p, hsa-miR-216b-3p, hsa-miR-548h-3p, hsa-miR-543,
hsa-miR-29a-5p, hsa-miR-182-5p, hsa-miR-221-3p, hsa-miR-200a-3p, hsa-miR-4328, hsa-miR-144-3p, hsa-miR-193a-3p, hsa-miR-548av-3p, hsa-miR-519a-3p, hsa-miR-20a-3p, hsa-miR-181a-5p, hsa-miR-92a-1-5p, hsa-miR-181c-5p, hsa-miR-377-3p, hsa-miR-5787, hsa-miR-3671, hsa-miR-20a-5p, hsa-miR-181b-5p, hsa-miR-22-3p, hsa-miR-6074, hsa-miR-889-5p, hsa-miR-103a-3p, hsa-miR-26a-5p, hsa-miR-6512-5p, hsa-miR-519c-3p,
hsa-miR-504-5p, hsa-miR-106a-3p, hsa-miR-6826-5p, hsa-miR-23a-3p, hsa-miR-130b-3p, hsa-miR-190b-5p, hsa-miR-106b-3p, hsa-miR-130a-3p, hsa-miR-19b-3p, hsa-miR-520d-5p, hsa-miR-142-5p, hsa-miR-10b-5p, hsa-miR-155-3p, hsa-miR-21-3p, hsa-miR-302a-3p, hsa-miR-8485, hsa-miR-200a-5p, hsa-miR-26a-2-3p, hsa-miR-7853-5p, hsa-miR-3201, hsa-miR-3144-3p, hsa-miR-200c-3p, hsa-miR-29a-3p, hsa-miR-34a-3p, hsa-miR-9-5p,
hsa-miR-20b-5p, hsa-miR-7856-5p, hsa-miR-494-5p, hsa-miR-603, hsa-miR-301a-3p, hsa-miR-105-5p, hsa-miR-17-3p, hsa-miR-153-3p, hsa-miR-429, hsa-miR-744-3p, hsa-miR-1250-3p, hsa-miR-130a-5p, hsa-miR-652-5p, hsa-miR-18a-5p, hsa-miR-301b-3p, hsa-miR-29c-3p, hsa-miR-216a-5p, hsa-miR-548bb-3p, hsa-miR-376a-5p, hsa-miR-382-5p, hsa-miR-519d-3p, hsa-miR-486-5p, hsa-miR-4430, hsa-miR-4505, hsa-miR-3658,
hsa-miR-25-3p, hsa-miR-548ac, hsa-miR-4653-3p, hsa-miR-320a-3p, hsa-miR-6842-3p, hsa-miR-21-5p, hsa-miR-26b-5p, hsa-miR-301a-5p, hsa-miR-518c-3p, hsa-miR-492, hsa-miR-3924, hsa-miR-107, hsa-miR-190a-3p, hsa-miR-494-3p, hsa-miR-3652, hsa-miR-4272, hsa-miR-29b-3p, hsa-miR-214-3p, hsa-miR-92a-3p, hsa-miR-548d-3p, hsa-miR-128-3p, hsa-miR-19a-3p, hsa-miR-200c-5p, hsa-miR-152-3p, hsa-miR-607,
hsa-miR-4791, hsa-miR-93-5p, hsa-miR-106b-5p, hsa-miR-141-3p
